Gene set: herniated abdominal wall
Species: Mus musculus (genes given as human orthologs)
Database: Harmonizome dataset MPO Gene-Phenotype Associations
Link: http://www.informatics.jax.org/searches/Phat.cgi?id=MP:0000757
Set type: phenotype
Association: gene-phenotype associations from phenotyping studies of knockout mice
Measurement: association by various assays depending on phenotype

Genes (19):
- RPL38 (ribosomal protein L38)
- BMP1 (bone morphogenetic protein 1)
- BMP2 (bone morphogenetic protein 2)
- EFEMP1 (EGF-like fibulin extracellular matrix protein 1)
- SCRIB (scribble planar cell polarity protein)
- LRP1 (LDL receptor related protein 1)
- ALX4 (ALX homeobox 4)
- CDKN1C (cyclin dependent kinase inhibitor 1C)
- AEBP1 (AE binding protein 1)
- CYP26A1 (cytochrome P450 family 26 subfamily A member 1)
- PITX2 (paired like homeodomain 2)
- GLI3 (GLI family zinc finger 3)
- PDGFRA (platelet derived growth factor receptor alpha)
- GRHL2 (grainyhead like transcription factor 2)
- MEGF8 (multiple EGF like domains 8)
- NUAK1 (NUAK family kinase 1)
- SLC27A4 (solute carrier family 27 member 4)
- TP63 (tumor protein p63)
- SEC24B (SEC24 homolog B, COPII component)
